Set: cysteine-type endopeptidase activator activity involved in apoptotic process
Species: Homo sapiens
Database: Harmonizome dataset GO Molecular Function Annotations
Description: Increases the rate of proteolysis catalyzed by a cysteine-type endopeptidase involved in the apoptotic process. (Gene Ontology, GO_0008656)
Link: http://amigo.geneontology.org/amigo/term/GO:0008656
Set type: molecular function
Association: gene-molecular function associations from curated gene annotations
Measurement: association by literature curation

Genes (18):
- BCL2L13 (BCL2 like 13)
- CASP1 (caspase 1)
- NLRP12 (NLR family pyrin domain containing 12)
- MAPK9 (mitogen-activated protein kinase 9)
- CARD8 (caspase recruitment domain family member 8)
- BAD (BCL2 associated agonist of cell death)
- NOD1 (nucleotide binding oligomerization domain containing 1)
- PYCARD (PYD and CARD domain containing)
- APAF1 (apoptotic peptidase activating factor 1)
- CDKN1B (cyclin dependent kinase inhibitor 1B)
- BEX3 (brain expressed X-linked 3)
- RPS27L (ribosomal protein S27 like)
- MAP3K5 (mitogen-activated protein kinase kinase kinase 5)
- NKX3-1 (NK3 homeobox 1)
- NLRP1 (NLR family pyrin domain containing 1)
- RACK1 (receptor for activated C kinase 1)
- CASP8AP2 (caspase 8 associated protein 2)
- CTSH (cathepsin H)
